Organism: Homo sapiens
Source: Harmonizome dataset Pathway Commons Protein-Protein Interactions
Set type: interacting protein
Association: protein-protein associations from low-throughput or high-throughput protein-protein interaction data
Measurement: association by data aggregation

Genes (201):
ACACA, ACADM, ADARB2, ADH5, ADNP, ALDH18A1, ALPP, ANKRD28, ARID1B, ARID4A, ARID4B, ARID5B, ASCC3, ATXN2, ATXN2L, BARD1, BBX, BCKDK, BCL11A, BCL11B, BRMS1, BRMS1L, CDK2AP1, CDYL, CENPV,
CHAMP1, CHD2, CHD3, CHD4, CHD8, CLK3, CSNK2A1, CSNK2B, CTBP1, CTPS1, CWC22, DDB2, DHX15, DHX30, DNTTIP1, ECPAS, EHMT2, EIF3A, EIF3B, EIF3L, EMSY, ESD, EWSR1, FAM120C, FUCA1,
G3BP1, GATAD1, GATAD2A, GATAD2B, GSE1, H2BC21, HDAC1, HDAC2, HDIP1, HECTD1, HELZ, HMG20A, HMG20B, HNRNPUL2, HP1BP3, IDH2, IKZF1, IKZF2, ING1, ING2, INO80B, INTS12, IRF2BPL, KDM1A, KDM5A,
KIFC1, KPNA1, KPNA3, KPNA4, KPNA6, LBR, LRPAP1, MARK1, MARK2, MARK3, MBD2, MBD3, MCAT, MCM4, MEIS1, MIDEAS, MIER1, MIER2, MIER3, MRPS27, MTA1, MTA2, MTA3, MTHFD1, NCOR2,
NUFIP2, OGDH, OGT, PARP1, PARP12, PBXIP1, PFDN2, PFDN5, PFDN6, PHF12, PHF21A, PLAA, PLOD1, PML, POLR3D, PPIB, PPP1R10, PPP6R3, PRKCI, PRPF6, PWP2, PWWP2A, RANGAP1, RB1, RBAK,
RBBP4, RBBP7, RBM33, RBM45, RBM8A, RCOR1, RCOR2, RCOR3, RERE, RIOK2, RLF, RNF168, RNF169, RNF4, RREB1, RSBN1, SAP130, SAP30, SAP30L, SART1, SIN3A, SIN3B, SINHCAF, SIRT7, SLC3A2,
SMARCAD1, SPTBN1, SSRP1, STOM, SUDS3, SUMO1, SUMO2, SUMO3, TBL1XR1, TNRC18, TP53BP1, TRERF1, TRMT61A, TSLIG3A, TSR1, UBA2, UBC, UCHL1, UPF3B, USP20, USP21, USP48, UTRN, VBP1, VPS26A,
VPS35, WDR33, WDR5, ZBTB2, ZBTB33, ZC3H11A, ZMYM2, ZMYM3, ZMYND11, ZMYND8, ZNF106, ZNF174, ZNF217, ZNF317, ZNF362, ZNF462, ZNF512B, ZNF516, ZNF521, ZNF592, ZNF609, ZNF687, ZNF768, ZNF827, ZNHIT6,
ZSCAN12

Gene list: BEND3
BEN domain containing 3.  (NCBI Entrez Gene Database, 57673)
Link: http://www.ncbi.nlm.nih.gov/gene/57673
